chromatin DNA binding
Nakaseomyces glabratus CBS 138, Gene Ontology annotations

Binding to DNA that is assembled into chromatin.

Identifier: GO:0031490
Parent terms: is a DNA binding; is a chromatin binding
Child terms with annotated genes: chromatin insulator sequence binding (3)
Aspect: molecular function
Evidence codes: IDA direct assay

Genes annotated directly (1):
- SNF2 (SWI/SNF catalytic subunit SNF2): enables, IDA PMID:38632999

Further genes annotated to more specific terms (3):
CAGL0A02695g, CAGL0A03630g, CAGL0J09878g
